Organism: Homo sapiens
Source: Enrichr library GO Biological Process 2026
Set type: genes annotated to a Gene Ontology biological process
Resource: http://www.geneontology.org/

Genes (100):
ABCC8, ABCG1, ACHE, ADAM8, ADAM9, ADTRP, ALOX5, ANG, ANKRD1, APBB1, APBB3, APOE, ARF6, ARFIP1, ATP13A2, BMAL1, BMP6, CCL5, CD2AP, CD33, CELA2A, CLOCK, CYP51A1, DISP1, DNAJC1,
DNM1L, DPH3, DRD2, DRD3, DRD4, EIPR1, ENSA, ERP29, EXPH5, FGA, FGB, FGG, FRMD4A, G6PC2, GCG, GCK, GIP, GIPR, GOLPH3, GOLPH3L, HADH, HMGCR, HNF4A, IER3IP1, IFNG,
IGF1, IL12A, IL12B, IL1A, IL1B, IL6, IL6R, IL6ST, INS, KCNA5, KCNJ11, MTNR1B, MYH10, MYO18A, NEUROD1, NOS2, P3H1, PER2, PICK1, PLA2G1B, POFUT3, POFUT4, PPIA, PPID, PPP3CB,
RFX3, RFX6, RHBDF1, RHBDF2, RSAD2, SAA1, SERGEF, SIRT6, SLC12A2, SLC25A22, SLC8B1, SNAP25, SSTR5, STX1A, SYT7, SYTL4, TFAP2B, TGFB1, TGFB2, TGFB3, TMED10, TNF, TREM2, UNC13B, UQCC2

Gene set: Regulation of Protein Secretion (GO:0050708)
